microRNA set: MDFIC
Species: Homo sapiens
Database: miEAA, NPInter mature

microRNAs (1):
- hsa-miR-221-3p
